# Type I pneumocyte:Undefined

Organism: Homo sapiens
Source: Enrichr library CellMarker Augmented 2021
Set type: marker genes of a cell type
Resource: http://biocc.hrbmu.edu.cn/CellMarker/

Genes (102):
- AGR2 (anterior gradient 2, protein disulphide isomerase family member)
- AMOTL2 (angiomotin like 2)
- ANO1 (anoctamin 1)
- AP1M2 (adaptor related protein complex 1 subunit mu 2)
- AQP5 (aquaporin 5)
- ARFGEF3 (ARFGEF family member 3)
- ARHGEF16 (Rho guanine nucleotide exchange factor 16)
- BCAM (basal cell adhesion molecule (Lutheran blood group))
- BTC (betacellulin)
- C11orf52 (chromosome 11 open reading frame 52)
- C1orf116 (chromosome 1 open reading frame 116)
- C1orf210 (chromosome 1 open reading frame 210)
- C6orf132 (chromosome 6 open reading frame 132)
- CBLC (Cbl proto-oncogene C)
- CDH1 (cadherin 1)
- CDH3 (cadherin 3)
- CDS1 (CDP-diacylglycerol synthase 1)
- CGN (cingulin)
- CKMT1A (creatine kinase, mitochondrial 1A)
- CLDN1 (claudin 1)
- CLDN3 (claudin 3)
- CLDN4 (claudin 4)
- COBL (cordon-bleu WH2 repeat protein)
- CTNND1 (catenin delta 1)
- CXADR (CXADR cell adhesion molecule)
- DDR1 (discoidin domain receptor tyrosine kinase 1)
- DSP (desmoplakin)
- EGFR (epidermal growth factor receptor)
- EHF (ETS homologous factor)
- ELF3 (E74 like ETS transcription factor 3)
- EMP2 (epithelial membrane protein 2)
- EPB41L1 (erythrocyte membrane protein band 4.1 like 1)
- EPB41L4B (erythrocyte membrane protein band 4.1 like 4B)
- EPCAM (epithelial cell adhesion molecule)
- EPN3 (epsin 3)
- ERBB2 (erb-b2 receptor tyrosine kinase 2)
- ERBB3 (erb-b2 receptor tyrosine kinase 3)
- ESRP1 (epithelial splicing regulatory protein 1)
- ESRP2 (epithelial splicing regulatory protein 2)
- FGFR3 (fibroblast growth factor receptor 3)
- FXYD3 (FXYD domain containing ion transport regulator 3)
- GAREM1 (GRB2 associated regulator of MAPK1 subtype 1)
- GNG12 (G protein subunit gamma 12)
- GPRIN2 (G protein regulated inducer of neurite outgrowth 2)
- GRB7 (growth factor receptor bound protein 7)
- GRHL2 (grainyhead like transcription factor 2)
- IL20RA (interleukin 20 receptor subunit alpha)
- IRF6 (interferon regulatory factor 6)
- KIAA1217 (KIAA1217)
- KIAA1671 (KIAA1671)
- KRT19 (keratin 19)
- KRT8 (keratin 8)
- LAD1 (ladinin 1)
- LAMA3 (laminin subunit alpha 3)
- LAMC2 (laminin subunit gamma 2)
- LRIG3 (leucine rich repeats and immunoglobulin like domains 3)
- MAGI1 (membrane associated guanylate kinase, WW and PDZ domain containing 1)
- MAL2 (mal, T cell differentiation protein 2)
- MYH14 (myosin heavy chain 14)
- MYO5B (myosin VB)
- MYO6 (myosin VI)
- NCKAP1 (NCK associated protein 1)
- NHSL3 (NHS like 3)
- OVOL1 (ovo like transcriptional repressor 1)
- OVOL2 (ovo like zinc finger 2)
- PCDH1 (protocadherin 1)
- PERP (p53 apoptosis effector related to PMP22)
- PKP3 (plakophilin 3)
- PPL (periplakin)
- PRSS22 (serine protease 22)
- PRSS8 (serine protease 8)
- PTPN21 (protein tyrosine phosphatase non-receptor type 21)
- PTPRF (protein tyrosine phosphatase receptor type F)
- RAB17 (RAB17, member RAS oncogene family)
- RAB25 (RAB25, member RAS oncogene family)
- RBBP8NL (RBBP8 N-terminal like)
- RIPK4 (receptor interacting serine/threonine kinase 4)
- S100A14 (S100 calcium binding protein A14)
- S100A16 (S100 calcium binding protein A16)
- SACK1B (scaffolding CK1 anchoring protein B)
- SCNN1A (sodium channel epithelial 1 subunit alpha)
- SDC1 (syndecan 1)
- SEMA3F (semaphorin 3F)
- SH3D19 (SH3 domain containing 19)
- SHROOM2 (shroom family member 2)
- SHROOM3 (shroom family member 3)
- SLC44A3 (solute carrier family 44 member 3)
- SOWAHB (sosondowah ankyrin repeat domain family member B)
- TACC2 (transforming acidic coiled-coil containing protein 2)
- TEAD1 (TEA domain transcription factor 1)
- TJP1 (tight junction protein 1)
- TMEM125 (transmembrane protein 125)
- TMPRSS2 (transmembrane serine protease 2)
- TOM1L1 (target of myb1 like 1 membrane trafficking protein)
- TRIM29 (tripartite motif containing 29)
- TSPAN1 (tetraspanin 1)
- TSPAN6 (tetraspanin 6)
- VWA1 (von Willebrand factor A domain containing 1)
- VWA2 (von Willebrand factor A domain containing 2)
- WFDC2 (WAP four-disulfide core domain 2)
- WWC1 (WW and C2 domain containing 1)
- YAP1 (Yes1 associated transcriptional regulator)
